Organism: Mus musculus
Source: Enrichr library ESCAPE
Set type: gene sets from embryonic stem cell studies: binding targets, perturbation responses, interactions and screen hits
Resource: http://www.maayanlab.net/ESCAPE/

Genes (13):
Sall1, Pou5f1, Sall4, Wdr18, Arid3b, Nacc2, Zfp281, Rif1, Arid3a, Nacc1, Smarcc1, Gatad2b, MYBBP

Gene list: Protein NACC1-17093407
Study: PMID:17093407
